Dmrt1 (doublesex and mab-3 related transcription factor 1) (part 2 of 2)
Mus musculus, UniBind robust binding sites

Method: ChIP-seq peaks with a well-placed motif match, within 1000 bases of a transcription start site; from most of the collection's experiments

Genes with a site, most supported first, continued:
ENSMUSG00000099316, Gm22880, ENSMUSG00000080783, ENSMUSG00000053279, Gm50136, Klf9, ENSMUSG00000051255, Ptar1, Gm50305, Dmrt1, Smarca2, D930032P07Rik, Cdc37l1, ENSMUSG00000100075, Ric1, A930007I19Rik, Il33, Rpl31-ps20, Asah2, Sgms1, Stambpl1, Acta2, ENSMUSG00000087783, Gm50112, Cpeb3,
ENSMUSG00000092994, ENSMUSG00000089397, Ffar4, Sorbs1, Lcor, Arhgap19, Got1, Cpn1, Scd3, Sec31b, Gm35460, Mir6405, ENSMUSG00000117848, Kazald1, Fbxw4, Gm50306, Actr1a, ENSMUSG00000118040, Nt5c2, Pcgf6, Calhm1, Xpnpep1, Gm30381, Gm17197, Plekhs1,
Ccdc186, ENSMUSG00000117871, ENSMUSG00000087002, Shtn1, Prdx3, Fam107b, ENSMUSG00000086018, ENSMUSG00000083378, Camk1d, Gm38386, Sfmbt2, ENSMUSG00000080801, Gm37824, Trdmt1, St8sia6, Mrc1, Skida1, Mllt10, Dnajc1, Gm3363, Msrb2, ENSMUSG00000065644, ENSMUSG00000065253, ENSMUSG00000082516, Mir3967,
Hnmt, Pnpla7, Glt6d1, Sohlh1, ENSMUSG00000087595, Tmem250, Gm22879, Gm24134, Mymk, Ttf1, Setx, Rapgef1, Lrrc8a, Ptpa, Prrx2, Abl1, Gm13427, LOC139307843, Slc25a25, Pip5kl1, ENSMUSG00000075405, St6galnac6, Eng, Niban2, Gm13523,
Ralgps1, Zbtb43, Gapvd1, Rabepk, Golga1, Gm13511, Ppp6c, Qtman, Zeb2, Zeb2os, ENSMUSG00000098566, Nmi, Tnfaip6, Rif1, Arl5a, A430018G15Rik, Prpf40a, Gpd2, ENSMUSG00000054181, Ermn, Cytip, ENSMUSG00000086603, ENSMUSG00000088340, Gca, Ppig,
Gm13663, Itga6, Gm13746, ENSMUSG00000085001, 6430710C18Rik, Sp9, ENSMUSG00000086546, Atp5mc3, Gm13668, Gm28640, Lnpk, ENSMUSG00000087205, Nfe2l2, E030042O20Rik, Ift70a1, Rbm45, Gm13661, Cwc22, Pde1a, ENSMUSG00000085921, Nckap1, Calcrl, Med19, Tmx2, Gm28635,
Ssrp1, P2rx3, Fnbp4, Kbtbd4, Ndufs3, Nr1h3, ENSMUSG00000081248, Gm13780, Prdm11, Gm13807, Accs, ENSMUSG00000075020, ENSMUSG00000076233, ENSMUSG00000082845, Hipk3, Gm11060, Gm13928, Gm22676, Dph6, Gm13972, Gm13981, Knl1, Vps18, Rtf1, Sptbn5,
Tmem87a, Zfp106, ENSMUSG00000105465, Snord3b-ps2, Ell3, Serf2, Golm2, Gm14019, B2m, Coxfa4l3, Sema6d, Myef2, Cep152, Mrps5, Zfp661, Morrbid, Il1a, Snrpb, Adissp, Ap5s1, Rassf2, Shld1, Ovol2, Naa20, Xrn2,
Pax1dt, Cd93, Nxt1, Zfp1001, 3300002I08Rik, Zfp442, Apmap, Ninl, Sdcbp2, 4930556L07Rik, Csnk2a1, ENSMUSG00000089684, Dusp15, Gm14215, Pigu, Mir695, Trpc4ap, ENSMUSG00000076231, ENSMUSG00000081751, Dlgap4, 4930405A21Rik, Myl9, Src, Rprd1b, ENSMUSG00000094247,
Gm25881, Pkig, ENSMUSG00000087129, Sys1, Eppin, Wfdc11, Zmynd8, ENSMUSG00000088063, ENSMUSG00000082687, Gm11476, Gm11475, Adnp, Bcas1, Cbln4, Rtf2, LOC118568483, Gm18917, Gnasas1, ENSMUSG00000099106, Gm14294, Gata5os, ENSMUSG00000074507, Ythdf1, Zbtb46, Zfp512b,
Gm16337, ENSMUSG00000088004, Fabp12, Gm38364, Ythdf3, Armc1, Trim55, Gm43672, Tbl1xr1, Gm37492, Tnfsf10, Tmem212, ENSMUSG00000109716, Actl6a, Gm37459, Pex5l, ENSMUSG00000098622, ENSMUSG00000106584, Gm38509, Atp11b, Dcun1d1, ENSMUSG00000085655, Gm57858, Gm12377, Gm42923,
Gm43821, Intu, Fundc2b, ENSMUSG00000105297, Platr4, Gm37675, Gm37465, Eif2a, Clrn1, Med12l, Gpr171, Mbnl1, B430305J03Rik, Slc33a1, Gm26850, Vmn2r7, ENSMUSG00000090120, Gm37037, Gm37078, ENSMUSG00000102914, ENSMUSG00000097968, Mfsd1, Ift80, Smc4, Kpna4,
B3galnt1, Gm20754, Serpini1, 4921511C10Rik, Spmip2, Ctso, Asic5, Rbm46, Mnd1, Trim2, ENSMUSG00000077517, Sh3d19, Lrba, Fcrl1, Ntrk1, Iqgap3, ENSMUSG00000097428, ENSMUSG00000092876, Mir9-1, Gm42814, Khdc4, Gm43714, Gm17146, Clk2, Slc50a1,
Flad1, Cks1b, Gm8969, Il6ra, Gm42809, Atp8b2, Gm24046, ENSMUSG00000105082, Gm16540, Creb3l4, Snapin, Chtop, S100a3, Lce3f, Snx27, ENSMUSG00000087660, Pi4kb, Gm24920, Golph3l, Gm42671, Gm26361, ENSMUSG00000105093, Anp32e, H3c15, H2ac19,
H3c13, ENSMUSG00000095701, Gm43534, Txnip, ENSMUSG00000074398, 4930573H18Rik, Bcl9, ENSMUSG00000105245, Wars2, Igsf3, Sike1, Nras, Gm15986, Ptpn22, St7l, Capza1, Gm43329, Wdr77, Chil4, Kcnc4, Csf1, Gstm7, Gstm2, Sars1, Gpsm2,
Stxbp3, Slc25a24, Gm19391, Amy1, Cdc14a, Gm43651, ENSMUSG00000092666, Plppr5, Snx7, Gm43157, Bcar3, Gm42515, Gm43354, Tifa, Pitx2, Gm43697, Gm43072, Lrit3, Hadh, Gm42567, Gm43036, Nfkb1, Ppp3ca, H2az1, ENSMUSG00000105676,
Adh4, Gm43724, Eif4e, Mir1956, Tspan5, Stpg2, Pdlim5, Pkn2, 9530052C20Rik, Gm2574, Ddah1, Rpf1, Gm26468, ENSMUSG00000106515, Ptgfr, Gm43618, Dnajb4, Zzz3, Msh4, Lrriq3, Fpgt, ENSMUSG00000085295, Nsmaf, ENSMUSG00000084518, ENSMUSG00000085027,
Runx1t1, Otud6b, Necab1, ENSMUSG00000084408, Mmp16, Bach2, Gm11933, ENSMUSG00000084119, ENSMUSG00000082709, Dnaja1, Mir207, Nfx1, Gm26049, Atosb, ENSMUSG00000096974, Ccdc107, Gba2, Rgp1, Tmem8b, Gm12492, Rnf38, Gm12677, Frmpd1, Exosc3, Gm12410,
ENSMUSG00000085876, Tdrd7, ENSMUSG00000083735, Fsd1l, Ctnnal1, Gm12530, Dnajc25, Ugcg, Ambp, Gm11221, Cdk5rap2, Tle1, C630043F03Rik, Gm11405, Mpdz, Gm11266, Saxo1, ENSMUSG00000085108, Haus6, Cdkn2b, Dmrta1, Elavl2, ENSMUSG00000095856, Nfia, Atg4c,
ENSMUSG00000104479, Gm12687, Ube2u, Gm25124, 0610043K17Rik, Gm12795, Dynlt5, Slc35d1, Acot11, Tmem59, Tceanc2, Dmrtb1, Scp2, Gpx7, Gm12737, Btf3l4, Calr4, ENSMUSG00000085256, Dmrta2, Elavl4, ENSMUSG00000028698, Ccdc163, Mmachc, Gm22335, ENSMUSG00000095676,
Artn, Kdm4a, Slc2a1, Ccdc30, Gm50484, Ppcs, Zmynd12, ENSMUSG00000082200, Exo5, 9530002B09Rik, ENSMUSG00000087307, Ndufs5, Mycbp, Mrps15, Lsm10, Tekt2, Gm25604, Zmym1, Zmym6, Hdac1, Iqcc, ENSMUSG00000095119, ENSMUSG00000084869, Epb41, ENSMUSG00000083368,
ENSMUSG00000080597, Phactr4, Sesn2, ENSMUSG00000081647, Arid1a, Aunip, Clic4, Srrm1, ENSMUSG00000081136, Eloa, ENSMUSG00000059291, Luzp1, Gm23834, ENSMUSG00000089199, ENSMUSG00000101493, Usp48, Camk2n1, Pla2g2d, Pla2g2e, Fbxo42, Cplane2, Spen, Cela2a, Pramel13, Fbxo6,
Fbxo2, Mtor, Tardbp, Ciroz, Ube4b, Gm13067, Gpr157, ENSMUSG00000082140, Hes3, Icmt, BC039966, Dffb, Cep104, Gm13114, Prdm16, Prdm16os, Gm27202, Rer1, Morn1, Nadk, Mib2, Akap9, Cfap69, ENSMUSG00000080515, ENSMUSG00000105300,
Cacna2d1, ENSMUSG00000096936, Gm6543, Gm16112, ENSMUSG00000105156, Lhfpl3, Gm43058, ENSMUSG00000106269, ENSMUSG00000096832, Hycc1, ENSMUSG00000086729, ENSMUSG00000088842, Cct8l1, Garem2, 3110082J24Rik, Mir1960, Mapre3, Agbl5, Gckr, Gm2420, Prr14l, Ctbp1, Slbp, ENSMUSG00000106834, Poln,
Haus3, Acox3, Sorcs2, 2210406O10Rik, Tbc1d14, Cytl1, Otop1, Bod1l, Gm7854, Gm16015, Ncapg, 1600023N17Rik, Gm43176, Sod3, 5033403H07Rik, Cbfa2t2-ps1, Arap2, Tbc1d1, ENSMUSG00000093029, ENSMUSG00000097668, Tmem156, Klhl5, Gm43628, Smim14, Gm43552,
ENSMUSG00000107195, Ube2k, Gm42725, Pds5a, N4bp2, ENSMUSG00000106978, Rhoh, Rbm47, Gm43229, Cox7b2, AU023070, ENSMUSG00000106136, Gm42571, Gsx2, ENSMUSG00000106900, Nmu, Cracd, Rest, Mir5098, Uba6, ENSMUSG00000007457, Gm28434, Gm43515, ENSMUSG00000088075, Scarb2,
Gm43172, Mrpl1, Gm42603, ENSMUSG00000089627, ENSMUSG00000090146, Wdfy3, Gm17978, 4930429D17Rik, Gm15844, Slc10a6, Gm43547, Spp1, Gm42793, Gbp9, Gbp8, Gbp4, Gbp10, Gm43302, Gbp6, Gbp11, Gm26519, ENSMUSG00000106438, ENSMUSG00000085771, Lrrc8d, ENSMUSG00000095052,
Ube2d2b, Crlf2, Gm15446, Chfr, Gm26079, Gm43119, Cryba4, Gm27004, 2900026A02Rik, ENSMUSG00000085713, Acacb, Rnf10, 4930401G09Rik, Gm13832, ENSMUSG00000094377, ENSMUSG00000096243, Rab35, 1110006O24Rik, Prkab1, C330018A13Rik, Gm43637, BC051077, Ksr2, ENSMUSG00000089248, ENSMUSG00000085708,
Tbx3os1, ENSMUSG00000086847, Gm42657, Rasal1, Gm15749, Gm43068, Gm42917, Gm42020, Gm42748, Hvcn1, Tctn1, Arpc3, P2rx7, Kdm2b, A930024E05Rik, Gm44574, Orai1, ENSMUSG00000106555, Gm43413, AI480526, Setd1b, ENSMUSG00000082402, Ncor2, Glt1d1, Gm42495,
ENSMUSG00000105271, Ran, ENSMUSG00000104681, Septin14, Phkg1, Chchd2l2, ENSMUSG00000088972, Gm42440, Gtf2i, Limk1, Gm25492, Nsun5, Srrm3, Cux1, Fis1, Plod3, Znhit1, Agfg2, Gjc3, Zfp157, Zfp68, Gm42815, ENSMUSG00000098690, Mad1l1, Gm43338,
ENSMUSG00000097287, 2900089D17Rik, Rnf6, Gm15739, ENSMUSG00000106733, 8430423G03Rik, Gm50627, Gm43150, Hsph1, Gm15933, ENSMUSG00000106764, Gm43298, Mir489, Mir653, Calcr, Gm44432, Sgce, Peg10, Pdk4, Asns, Rpa3, Umad1, Gm45062, Tmem168, ENSMUSG00000098525,
ENSMUSG00000098874, Fam3c, Arf5, Pax4, Snd1, Gm43029, Ahcyl2, Nrf1, ENSMUSG00000087846, Tmem209, Ssmem1, Gm43168, Stra8, Slc23a4, Gm23231, Rab19, Trpv5, Kel, ENSMUSG00000107853, Rny3, Mir704, Zfp398, Zfp862-ps, Gm10242, Ccdc126,
Spmip4, Gm32479, ENSMUSG00000086427, Gm15054, Tax1bp1, Gm43966, Wipf3, Scrn1, Znrf2, Kbtbd2, ENSMUSG00000108260, Pyurf, Gm43893, Grid2, ENSMUSG00000108242, Smarcad1, Vmn1r35, Vmn1r36, Vmn1r-ps24, Il12rb2, Igkv2-137, Rpia, Gm43906, Smyd1, Gm44175,
Mrpl35, 4933431G14Rik, Gm38320, Gm44475, Hk2, Dguok, ENSMUSG00000099263, ENSMUSG00000107926, Exoc6b, Egr4, Tia1, Gm44386, 1600020E01Rik, Anxa4, Gm44153, Gm44416, ENSMUSG00000084613, Gm20426, Gm44117, ENSMUSG00000093052, Tmem43, Chchd4, ENSMUSG00000045095, Arl6ip5, Gm25852,
Mitf, Foxp1, Gm44104, Gm43950, Gm44436, Lrrn1, ENSMUSG00000099205, Srgap3, Gm44081, Setd5, Brpf1, ENSMUSG00000095146, Il17re, Creld1, Gm44199, Sec13, Atp2b2, Slc6a1, Vgll4, Gm18485, ENSMUSG00000118520, Wnt5b, Ninj2, Usp18, Mug1,
ENSMUSG00000093023, Gm44227, Dppa3, Gm5112, Tpi1, Tnfrsf1a, ENSMUSG00000101191, Rad51ap1, Ferry3, Cracr2a, Tspan9, Klrb1a, ENSMUSG00000098268, Clec12b, Clec1a, Gm44243, Gm44182, Gm22362, Tas2r102, Gpr19, 2810454H06Rik, Hebp1, Gm44401, Pde6h, Pik3c2g,
Aebp2, Gm44013, Slco1a8, Sult6b2, ENSMUSG00000107443, ENSMUSG00000108085, Gm31108, Bcat1, Sspn, 4930479D17Rik, ENSMUSG00000107964, Smco2, E330012B07Rik, Sinhcaf, ENSMUSG00000085355, Gm20553, ENSMUSG00000107620, Gm9567, Brsk1, Rpl28, ENSMUSG00000108923, Zfp444, Zscan5b, Slc27a5, Bicra,
Kptn, Gm45409, C5ar1, 9330104G04Rik, Gng8, Meiosin, Ppm1n, Gm44698, ENSMUSG00000108854, Tomm40, Lncob1, Zfp61, Lypd10, Dmrtc2, Lypd4, Rabac1, Gsk3a, Ceacam2, Cyp2a12, Mir3101, Mia, Gm21983, Blvrb, 2310022A10Rik, Supt5,
Plekhg2, Acp7, Lgals7, Gm10648, Gm16282, Dpf1, Gm17199, Zfp383, Zfp260, ENSMUSG00000093495, Capns1, Gm26810, 1700020L13Rik, Wdr62, ENSMUSG00000109509, Ffar2, Lsr, Fxyd1, Gm10640, Gpi1, Gm12758, ENSMUSG00000086526, ENSMUSG00000108575, Ankrd27, Rgs9bp,
Zfp536, 1600014C10Rik, ENSMUSG00000108332, Zfp141, Zfp976, Klk13, 2410002F23Rik, Gm26247, Vrk3, Zfp473, Pnkp, Rras, Slc6a21, Ruvbl2, Gys1, Bcat2, Fut2b, Cyth2, Gm45444, Grwd1, ENSMUSG00000110020, Ldha, Spty2d1, Gm32031, E2f8,
Gm17987, Gm45157, Gm44829, Klf13, Mphosph10, Mcee, 1810008I18Rik, Snrpa1, Gm44754, Asb7, Lins1, Gm44668, Ttc23, Fam169b, ENSMUSG00000086628, Chd2, Gm26176, AU020206, Mfge8, Ap3s2, ENSMUSG00000097699, Zfp710, Iqgap1, Gm16171, Mex3b,
ENSMUSG00000109383, A530021J07Rik, Abhd17c, ENSMUSG00000097016, ENSMUSG00000094780, Hikeshi, Crebzf, Dlg2, 4930567K12Rik, Thap12, ENSMUSG00000086477, Gm15635, Ucp2, Fam168a, Gm44953, Pgap2, Nup98, Rhog, Stim1, Or51r1, Gm8667, Ppfibp2, Eif3f, Ric3, Rpl27a,
Dennd2b, Akip1, 4930431P19Rik, 1600010M07Rik, Zfp143, ENSMUSG00000073867, Sbf2, Tead1, ENSMUSG00000085945, ENSMUSG00000110207, Gm15994, Gm18780, 1110004F10Rik, ENSMUSG00000087621, Nucb2, Gm45151, Gm45084, Tmc7, Gm44866, Mettl9, Tnrc6a, ENSMUSG00000085899, ENSMUSG00000045928, Gm4973, Gm45141,
Sult1a1, Mapk3, Tbx6, Taok2, Kif22, Zfp553, Srcap, Gm39090, Fbxl19, Orai3, Gm45204, Rusf1, Gm4275, ENSMUSG00000086108, Bub3, ENSMUSG00000110282, ENSMUSG00000109898, ENSMUSG00000110078, Gm45686, ENSMUSG00000098629, Gm45299, B4galnt4, Slc25a22, Slc67a1, Nadsyn1,
Dhcr7, Arhgef18, Pex11g, ENSMUSG00000086805, Prr36, Map2k7, Gm45117, Gm45118, ENSMUSG00000108847, ENSMUSG00000084783, Tubgcp3, Gm15348, ENSMUSG00000110278, Cfap97d2, Gm45520, ENSMUSG00000084945, Cln8, BB014433, Gm45274, ENSMUSG00000110286, Mcph1, Agpat5, Xkr5, Atp7b, Alg11,
ENSMUSG00000090007, Tpte, 1810012K16Rik, Smim19, Slc20a2, ENSMUSG00000097042, Gm45165, Tcim, ENSMUSG00000109237, Gm31045, Letm2, ENSMUSG00000043794, Nsd3, ENSMUSG00000110222, ENSMUSG00000109603, Chrna6, ENSMUSG00000063932, Gm45861, Pofut3, Gm3985, Gm26978, Gm9951, Leprotl1, Mtmr7, Gm8423,
Slc7a2, Frg1, Tlr3, Gm45542, Gm45512, Lrp2bp, Ankrd37, Cdkn2aip, E030037K01Rik, ENSMUSG00000110624, Gm45264, Cep44, Gm45644, 1700001D01Rik, Gm7432, ENSMUSG00000110252, ENSMUSG00000110157, Tma16, ENSMUSG00000110533, Atp6v1b2, Zfp930, Pbx4, Ndufa13, Tssk6, Yjefn3,
Borcs8, Rfxank, ENSMUSG00000079033, Jund, ENSMUSG00000080058, Rab3a, Niban3, ENSMUSG00000110438, Gm19885, Nr3c2, ENSMUSG00000110057, Gm45433, Gypa, Noazfp, Ddx39a, Mir181c, Mir181d, D8Ertd738e, G430095P16Rik, Dand5, Tnpo2, Cks1brt, Gm45594, Gpt2, ENSMUSG00000098439,
Lonp2, Siah1a, ENSMUSG00000074178, Gm27016, Brd7, Mir8110, Gm45641, ENSMUSG00000110216, Irx3, ENSMUSG00000046413, Gm36670, ENSMUSG00000110524, Gm15889, Nlrc5, Cx3cl1, Usb1, Zfp319, Cfap20, Sap18b, Gm45887, Gm45843, Exoc3l, Ctcf, Agrp, Gm5914,
Gfod2, Nutf2, ENSMUSG00000110586, Pla2g15, Cog8, Nip7, Gm45888, Tle7, Ddx19b, Zfp1, Tmem231, Gm20694, Gan, Hsdl1, Klhl36, A330074K22Rik, Fendrr, ENSMUSG00000077421, Banp, Gm27011, Zc3h18, Ankrd11, 2810013P06Rik, Spire2, Gm38092,
Def8, ENSMUSG00000088233, Gm45781, Ccsap, Nup133, Gm45890, Gm45732, ENSMUSG00000110482, Trim67, Gm45876, Yap1, Gm45494, Gm16833, Gm17571, Mtmr2, Mre11a, Ankrd49, Zfp266, Pin1, Cdkn2d, ENSMUSG00000110915, AB124611, Angptl8, Zfp599, Gm39307,
Gm16164, Tbx20, ENSMUSG00000111275, Septin7, Jam3, Gm48803, Adamts15, Zbtb44, ENSMUSG00000111673, 4930517E14Rik, ENSMUSG00000111166, Gm47536, St3gal4, 4930581F22Rik, Cdon, Stt3a, Gm26787, Gm34885, Robo3, Msantd2, Or8g34, Or10d4c, Ubash3b, Mir100hg, ENSMUSG00000111462,
4930546K05Rik, Tbcel, Gm47542, A030010E16Rik, Gm30373, Hmbs, ENSMUSG00000111241, Mpzl2, Gm20612, Cep164, Sik3, ENSMUSG00000110864, Gm48945, ENSMUSG00000111669, Gm47161, Cadm1, Rexo2, Tmprss5, Dlat, Sik2, Btg4, Pou2af2, Mir6244, Poglut3, Ireb2,
Gm47887, Ube2q2, Etfa, ENSMUSG00000076281, Snx33, Ptpn9, Man2c1, Man2c1os, Ppcdc, Csk, Stra6, Pml, Nptn, Bbs4, Pkm, Gramd2a, ENSMUSG00000111180, Tle3, ENSMUSG00000074256, Gm6257, Gm36033, Tipin, Dis3l, ENSMUSG00000095892, Parp16,
Pclaf, Rps27l, Lactb, Tpm1, Gm7787, Rora, Ice2, Anxa2, Mir3109, Tcf12, Gm18821, Gm37023, Gm27255, Atosa, Hcrtr2, Elovl5, Gsta4, LOC118567730, Myo6, ENSMUSG00000111717, Phip, Ube3d, Syncrip, Slc9a9, ENSMUSG00000101281,
Gm19193, Rnf7, ENSMUSG00000062933, Pik3cb, Cep70, Gm38327, Dbr1, Gm47757, Gm5161, Gm37260, ENSMUSG00000085168, Gm5372, Dnajc13, Mrpl3, Col6a6, Iqcf1, Mapkapk3, Actl11, Apeh, Usp4, Ccdc71, Qars1, ENSMUSG00000095798, Ip6k2, Ccdc51,
Tma7, Lrrc2, Lrrfip2, ENSMUSG00000096353, Clasp2, Gm23889, Stt3b, Gm48007, Rbms3, ENSMUSG00000098161, Slc22a14, Xylb, Acvr2b, Gm49427, Gm47064, Ctnnb1, Trak1, Tcaim, Xcr1, Shroom4, Gripap1, Fthl17-ps3, 4933416E14Rik, Med14, ENSMUSG00000081858,
Ndufb11, Rbm10, Slc6a14, Gm53006, Dock11, Gm14559, Lonrf3, Gm26099, Snora69, Stag2, Tex13d, Plac1, Mospd1, Etd, Ct55, Tm9sf5, Magea13, Magec2, Gm8421, Pasd1, Magea10, Pnck, Atp6ap1, ENSMUSG00000015290, Mtcp1,
Brcc3, Cmc4, Vbp1, ENSMUSG00000082865, Prrg1, Pola1, Eif2s3x, Las1l, Ar, Yipf6, Rps4x, Cited1, Fam236c, Gm9785, 2810403D21Rik, Pou3f4, Rpl36a, Nxf2, ENSMUSG00000080874, Gm15009, Esx1, Radx, Eif2c5l, Vsig1, ENSMUSG00000081568,
Sertm2, Trpc5os, Gm15152, ENSMUSG00000081625, Iqsec2, Kdm5c, Yy2, Gm8644, Map3k15, Gja6, Asb9, Tlr7, Prps2
